pancreatic acinar cell zymogen granule accumulation
Mus musculus, Mouse Genome Informatics, Mammalian Phenotype annotations of single-gene genotypes

a gradually increasing number of membrane-bounded, cytoplasmic secretory granules found in pancreatic acinar cells that contain inactive digestive enzyme precursors

Identifier: MP:0009161
Parent terms: is a abnormal pancreatic acinar cell zymogen granule morphology

Genes whose perturbation gives this phenotype (7):
- Cftr (CF transmembrane conductance regulator): Cftr<tm1Unc>/Cftr<tm1Unc> PMID:10570187
- Neurod1 (neurogenic differentiation 1): Neurod1<tm1Mjts>/Neurod1<tm1Mjts> PMID:9308961
- Neurog3 (neurogenin 3): Neurog3<tm1Fgu>/Neurog3<tm1Fgu> PMID:10677506
- Rph3al (rabphilin 3A-like (without C2 domains)): Rph3al<tm1Sse>/Rph3al<tm1Sse> PMID:15159548
- Sytl1 (synaptotagmin-like 1): Sytl1<tm1Mitf>/Sytl1<tm1Mitf> PMID:18477466
- Tk1 (thymidine kinase 1): Tk1<tm1Vnd>/Tk1<tm1Vnd> PMID:12559842
- Vamp8 (vesicle-associated membrane protein 8): Vamp8<tm1Hong>/Vamp8<tm1Hong> PMID:15363411
